Gene list: Lymph node neoplasm
Species: Homo sapiens
Database: Enrichr library Rare Diseases GeneRIF ARCHS4 Predictions
Set type: genes associated with a disease
Resource: https://www.ncbi.nlm.nih.gov/gene/about-generif

Genes (200):
FLNA, TMEM185B, APH1A, CCND1, SDC4, ITGB5, TM9SF3, CALR, SCAF1, SH3BP4, INF2, MYO1E, LASP1, FLNB, CAPN2, CANT1, MGAT4B, LAMC1, NOTCH2, ZC3H12A, TPD52L2, LMNB2, RNF145, KDM5C, ZDHHC5,
CAPNS1, TUBB6, CLCF1, CD276, CENPB, PXDN, CD151, ECE1, AKT1S1, HNRNPUL1, CANX, TICAM1, TSPAN4, RAB35, TLN1, SMG5, RRBP1, NIBAN2, FNDC3B, EIF4G1, TRIP12, GATAD2A, SERPINH1, EHD1, NFE2L1,
SNX9, HEG1, CKAP4, RAB5C, PLXNB2, LAMP1, PLAUR, GANAB, HDLBP, ERGIC1, EXT2, TRIM25, ATP13A3, MGAT1, CEBPB, CLTC, PKM, FKBP10, LRRC59, GRINA, SPHK1, ANO6, GALNT2, YKT6, LRP10,
PTBP1, TNIP1, AKT1, CNOT12, PXDC1, ARHGAP31, WDR1, SNX33, APLP2, PDCD1LG2, P4HB, SBNO2, GCN1, VIM, SLC4A2, TRIO, SEPTIN9, SH3PXD2B, U2AF2, SLC39A7, ABCC1, LAMB2, ISY1-RAB43, UBE2Z, EHD4,
PFKFB3, PICALM, GNS, DVL3, CYFIP1, ABL1, PPARD, CRTAP, SDF4, PALM2AKAP2, ADAM9, FSTL1, CHPF2, SEC61A1, MYH9, POFUT2, NCOR2, TTYH3, FOSL2, TRIP10, TFE3, BCL3, NFKB2, USP12, GNG12,
ITGB1, CLIC4, SHC1, TMEM63B, PHRF1, FRMD6, INPPL1, BCL9L, COPG1, MYOF, UPF1, CHMP4B, IGF2R, CTNND1, CTNNA1, GRN, RNF19B, METRNL, TIMP2, FAM120A, ANXA5, GNB2, SRC, MOGS, NOP9,
PLCB3, LAMB1, MYO9B, RAD23B, ANKRD52, IER3, MLEC, CDC42BPB, KIRREL1, MAPKAPK2, LMNA, SEC16A, MMP14, TPM4, TRAM2, LRP1, SPSB1, SZRD1, NDST1, CARM1, SELENON, FLII, NECTIN2, TAOK2, SUPT6H,
ERF, NUCB1, PTPN1, GPR107, TMEM127, ARHGEF11, TNS3, ACTN1, EXT1, NACC1, MRC2, HDGF, PVR, ICAM1, B4GALT5, EHD2, MYO1C, ACTN4, DRAM1, PIEZO1, SURF4, VCP, PXN, BLTP2, MAPKAP1
